Glycolysis R-HSA-70171
Homo sapiens, Enrichr library Reactome 2022

Set type: genes taking part in a curated pathway
Resource: https://reactome.org/download-data

Genes (69):
- NUP43 (nucleoporin 43)
- NUP133 (nucleoporin 133)
- PRKCA (protein kinase C alpha)
- TPI1 (triosephosphate isomerase 1)
- PFKL (phosphofructokinase, liver type)
- SEC13 (SEC13 homolog, nuclear pore and COPII component)
- RNASE7 (ribonuclease A family member 7)
- NUP107 (nucleoporin 107)
- NUP85 (nucleoporin 85)
- RANBP2 (RAN binding protein 2)
- PPP2R5D (protein phosphatase 2 regulatory subunit B'delta)
- POM121 (POM121 transmembrane nucleoporin)
- AAAS (aladin WD repeat nucleoporin)
- PGP (phosphoglycolate phosphatase)
- NUP35 (nucleoporin 35)
- MAP4K5 (mitogen-activated protein kinase kinase kinase kinase 5)
- HOOK3 (hook microtubule tethering protein 3)
- NUP62 (nucleoporin 62)
- PFKFB1 (6-phosphofructo-2-kinase/fructose-2,6-biphosphatase 1)
- NUP93 (nucleoporin 93)
- NUP42 (nucleoporin 42)
- ALDOC (aldolase, fructose-bisphosphate C)
- GNPDA1 (glucosamine-6-phosphate deaminase 1)
- PKM (pyruvate kinase M1/2)
- NUP54 (nucleoporin 54)
- NDC1 (NDC1 transmembrane nucleoporin)
- NUP188 (nucleoporin 188)
- NUP50 (nucleoporin 50)
- TPR (translocated promoter region, nuclear basket protein)
- PPP2R1A (protein phosphatase 2 scaffold subunit Aalpha)
- PGAM2 (phosphoglycerate mutase 2)
- ENO2 (enolase 2)
- PPP2CB (protein phosphatase 2 catalytic subunit beta)
- GNPDA2 (glucosamine-6-phosphate deaminase 2)
- PFKM (phosphofructokinase, muscle)
- PPP2CA (protein phosphatase 2 catalytic subunit alpha)
- TAC4 (tachykinin precursor 4)
- SEH1L (SEH1 like nucleoporin)
- BPGM (bisphosphoglycerate mutase)
- PFKP (phosphofructokinase, platelet)
- NUP37 (nucleoporin 37)
- NUP210 (nucleoporin 210)
- PGM2L1 (phosphoglucomutase 2 like 1)
- NUP214 (nucleoporin 214)
- NUP155 (nucleoporin 155)
- GAPDHS (glyceraldehyde-3-phosphate dehydrogenase, spermatogenic)
- ALDOB (aldolase, fructose-bisphosphate B)
- PGK1 (phosphoglycerate kinase 1)
- POM121C (POM121 transmembrane nucleoporin C)
- NUP98 (nucleoporin 98 and 96 precursor)
- PRKACG (protein kinase cAMP-activated catalytic subunit gamma)
- PFKFB3 (6-phosphofructo-2-kinase/fructose-2,6-biphosphatase 3)
- NUP160 (nucleoporin 160)
- LOC112694756 (uncharaterized LOC112694756)
- NUP205 (nucleoporin 205)
- PFKFB4 (6-phosphofructo-2-kinase/fructose-2,6-biphosphatase 4)
- NUP153 (nucleoporin 153)
- ENO1 (enolase 1)
- PFKFB2 (6-phosphofructo-2-kinase/fructose-2,6-biphosphatase 2)
- PRKACB (protein kinase cAMP-activated catalytic subunit beta)
- MAP4K2 (mitogen-activated protein kinase kinase kinase kinase 2)
- PKLR (pyruvate kinase L/R)
- PPP2R1B (protein phosphatase 2 scaffold subunit Abeta)
- PGAM4 (phosphoglycerate mutase family member 4)
- NUP88 (nucleoporin 88)
- ADPGK (ADP dependent glucokinase)
- NUP58 (nucleoporin 58)
- HOOK2 (hook microtubule tethering protein 2)
- ENO3 (enolase 3)
